# adult thoracic mechanosensory chaeta neuron

Organism: Drosophila melanogaster
Source: FlyBase phenotype annotations (phenotypic class, or the anatomical structure affected)

Mechanosensory neuron that has a dendrite in a mechanosensory chaeta of the adult thorax (excluding legs, wings and halteres). It projects to a ventral layer within the wing neuropil (Tsubouchi et al., 2017).

Genes whose perturbation gives this phenotype (1):
- Wnk (Wnk kinase): Wnk<F1183> (P-stage, somatic clone) PMID:34384519

Further genes annotated to more specific terms (1):
PRL-1

Identifier: FBbt:00048283
Synonyms: Tes1N; thoracic external sensillum primary neuron
Parent terms: is a mechanosensory neuron of chaeta; is a adult mechanosensory neuron; is a adult PNS neuron
Child terms with annotated genes: mechanosensory neuron of posterior dorsocentral bristle (2); mechanosensory neuron of posterior scutellar bristle (1)
